Organism: Homo sapiens
Source: HumanCyc, ConsensusPathDB

Genes (2):
FASN, HTD2

Pathway: fatty acid elongation -- saturated
